Organism: Homo sapiens
Source: Enrichr library GeDiPNet 2023
Set type: genes associated with a disease
Resource: http://gedipnet.bicnirrh.res.in/

Genes (10):
- KANK4 (KN motif and ankyrin repeat domains 4)
- TCF4 (transcription factor 4)
- SLC4A11 (solute carrier family 4 member 11)
- AGBL1 (AGBL carboxypeptidase 1)
- COL8A2 (collagen type VIII alpha 2 chain)
- PTPRG (protein tyrosine phosphatase receptor type G)
- GATD1 (glutamine amidotransferase class 1 domain containing 1)
- ZEB1 (zinc finger E-box binding homeobox 1)
- CFH (complement factor H)
- LAMC1 (laminin subunit gamma 1)

Set: Fuchs Endothelial Dystrophy
